Organism: Homo sapiens
Source: miEAA, NPInter precursor

microRNAs (5):
hsa-mir-6807 hsa-mir-6766 hsa-mir-1260b hsa-mir-24-1 hsa-mir-1296

microRNA set: HNRNPA1
